A1-7 dorsal oblique muscle 2
Drosophila melanogaster, Alliance of Genome Resources curated wild-type expression

The second dorsal-most dorsal oblique muscle of embryonic/larval abdominal segments 1-7.

Identifier: FBbt:00058438
Synonyms: A1-7 deo3; A1-7 DO2; A1-7 dorsal external oblique 3
Parent terms: is a A1-7 dorsal oblique muscle; is a dorsal oblique muscle 2
Child terms with annotated genes: muscle cell of A1-7 dorsal oblique muscle 2 (3); abdominal 2 dorsal oblique muscle 2 (1); abdominal 7 dorsal oblique muscle 2 (1)

Genes expressed here (1):
- dpr10 (defective proboscis extension response 10): (embryonic stage 17, in situ reporter) PMID:30714906; (embryonic stage 16, in situ reporter) PMID:30714906

Further genes annotated to more specific terms (3):
caps Ip6k mtSSB
